GO term: myoblast migration involved in skeletal muscle regeneration
Species: Rattus norvegicus
Database: Gene Ontology annotations
Description: The process in which a myoblast migrates along an entire fiber to the site of injury. A myoblast is a mononucleate cell type that, by fusion with other myoblasts, gives rise to the myotubes that eventually develop into skeletal muscle fibers.
Identifier: GO:0014839
Parent terms: is a myoblast migration; part of skeletal muscle tissue regeneration
Aspect: biological process
Evidence codes: IEA electronic annotation; ISO sequence orthology; ISS sequence or structural similarity

Genes annotated directly (4):
- Bin3 (bridging integrator 3): acts upstream of or within, ISO
- Mstn (myostatin): involved in, ISS; IEA; ISO
- Anxa1 (annexin A1): involved in, ISO
- Akirin1 (akirin 1): involved in, IEA; ISO
